Organism: Mus musculus
Source: DoRothEA, low-confidence levels D and E
Confidence scale: A (highest, curated) to E (lowest, predicted from motifs or co-expression)

Confidence E, positive mode of regulation (23):
Csn3, Prox1, Spata31d1b, Nts, Pou3f4, Hoxc11, Matn2, Pthlh, Hoxd8, Drc11, Rap1gap2, Spata31d1a, Slc44a4, Dmrt3, Krt79, Ptk7, Abca4, Pik3c2g, Spata31d1d, Hoxd9, Hoxd13, Spata31d1c, Slc29a2

Transcription factor: Hoxd10 (homeobox D10)
